# RNF2 (part 2 of 2)

Organism: Homo sapiens
Source: Harmonizome dataset ENCODE Transcription Factor Targets
Set type: transcription factor
Association: target gene-transcription factor associations by binding of transcription factor near transcription start site of gene
Measurement: transcription factor DNA-binding by ChIP-seq

ring finger protein 2. Polycomb group (PcG) of proteins form the multiprotein complexes that are important for the transcription repression of various genes involved in development and cell proliferation. The protein encoded by this gene is one of the PcG proteins. It has been shown to interact with, and suppress the activity of, transcription factor CP2 (TFCP2/CP2). Studies of the mouse counterpart suggested the involvement of this gene in the specification of anterior-posterior axis, as well as in cell proliferation in early development. This protein was also found to interact with huntingtin interacting protein 2 (HIP2), an ubiquitin-conjugating enzyme, and possess ubiquitin ligase activity. [provided by RefSeq, Jul 2008] (NCBI Entrez Gene Database, 6045)

Genes, continued:
MIR345, MIR3615, MIR3618, MIR3621, MIR3648-1, MIR3650, MIR3651, MIR3661, MIR3665, MIR3687-1, MIR3714, MIR378D2, MIR379, MIR3936, MIR3936HG, MIR411, MIR424, MIR4258, MIR4273, MIR4288, MIR4310, MIR4322, MIR4323, MIR4449, MIR4456,
MIR4457, MIR4469, MIR4470, MIR449B, MIR449C, MIR4508, MIR4519, MIR4646, MIR4659A, MIR4659B, MIR4666A, MIR4674, MIR4683, MIR4684, MIR4707, MIR4710, MIR4716, MIR4738, MIR4754, MIR4757, MIR4783, MIR4787, MIR4788, MIR4790, MIR4798,
MIR548F1, MIR574, MIR596, MIR622, MIR648, MIR663A, MIR760, MIR9-1, MIR9-3, MIR933, MIR934, MIRLET7I, MIS18A, MIS18BP1, MITF, MKLN1, MKRN1, MKRN2, MKRN3, MLF1, MLH1, MLLT1, MLXIP, MLXIPL, MME,
MMP15, MMP17, MMP24, MMS19, MNS1, MOCOS, MORC2, MORC3, MORF4L2, MOXD1, MPC1, MPDU1, MPI, MPP2, MPP3, MPZL1, MPZL2, MRAP2, MRC2, MRFAP1, MRFAP1L1, MRNIP, MRPL36, MRPL39, MRPL40,
MRPL41, MRPS2, MRPS33, MRPS35, MRPS6, MRTFB, MSANTD4, MSGN1, MSH2, MSI1, MSL2, MSMB, MSRB3, MST1P2, MT1E, MT1X, MT2A, MTCP1, MTERF3, MTFP1, MTFR1, MTMR10, MTMR6, MTRES1, MTREX,
MTRNR2L10, MTUS1, MUC20, MUS81, MVB12B, MXD4, MXI1, MYADM, MYB, MYBL1, MYBL2, MYBPHL, MYC, MYCBPAP, MYCL, MYD88, MYEOV, MYH11, MYL12A, MYL12B, MYLIP, MYLK4, MYO5A, MYO5C, MYO6,
MYOF, MYOM2, MYOT, MYPN, MYRF, MYT1, N4BP2, NAA40, NAA50, NAAA, NAALAD2, NAB2, NACA, NACC2, NADK, NADK2, NAGK, NAIF1, NALF1, NAMPT, NANOG, NANP, NANS, NAPEPLD, NAPRT,
NAV1, NBL1, NCAPG, NCBP1, NCDN, NCKAP1, NCOA7, NCR3LG1, NDC1, NDC80, NDFIP2, NDUFAF2, NDUFB2, NDUFS5, NDUFS6, NDUFV2, NDUFV3, NEAT1, NEBL, NECAB1, NECAB3, NECTIN1, NECTIN2, NEDD1, NEDD4,
NEFH, NEK3, NEK6, NEK7, NELFA, NEMP2, NEO1, NETO2, NEU1, NEURL1B, NEURL3, NEUROG2, NEXN, NFATC1, NFATC2, NFATC3, NFATC4, NFE2, NFE2L1, NFE2L2, NFE2L3, NFIL3, NFKB1, NFXL1, NFYA,
NFYB, NGFR, NGLY1, NHERF1, NHLRC4, NHSL1-AS1, NIBAN1, NIN, NINJ1, NIPAL1, NIPAL3, NIPAL4, NIPBL, NKAIN1, NKIRAS1, NKTR, NKX2-5, NKX3-1, NMI, NMNAT3, NMRAL1, NMT2, NMU, NNT, NOA1,
NOCT, NODAL, NOG, NOL7, NOL8, NOM1, NOP14, NOS1AP, NOTCH1, NOTCH2, NOTCH2NLA, NOTUM, NOX1, NOXA1, NPAS1, NPAS3, NPAT, NPC1, NPDC1, NPL, NPPA-AS1, NPTX1, NPW, NR1D2, NR2F1,
NR2F6, NR3C1, NR3C2, NR4A2, NR4A3, NR6A1, NRARP, NRBP1, NRG4, NRIP1, NRROS, NSD2, NSD3, NSL1, NSMCE3, NSMF, NSUN7, NT5C, NT5C1A, NT5C2, NT5C3A, NT5DC1, NT5DC3, NT5M, NTF4,
NTHL1, NTN4, NTNG2, NTRK1, NUDT17, NUDT4, NUDT4B, NUDT8, NUGGC, NUMBL, NUP155, NUP188, NUP205, NUP210, NUP35, NUP37, NUP43, NUP62, NUP85, NUP98, NXPH3, NXPH4, OAF, OARD1, OAS3,
OCLN, ODAD1, ODAPH, ODC1, OGDHL, OGFOD2, OGG1, OGT, OLIG1, OLIG3, ONECUT3, OPHN1, OPRD1, OPTN, OR1J1, OR2T1, OR52A1, OR5C1, ORC6, OSBPL1A, OSBPL6, OSBPL8, OSGIN2, OSMR, OSR2,
OSTC, OSTM1, OTOP2, OTUD1, OTUD3, OTUD5, OTULIN, OTULINL, OTX2, OTX2-AS1, OXCT1, OXR1, OXSM, OXSR1, P2RX4, P2RX6, P2RX6P, P2RY1, P3H1, P4HA1, PA2G4, PABPC1, PABPC3, PABPN1, PACC1,
PACRGL, PACSIN3, PADI4, PAFAH1B2, PAFAH1B3, PAG1, PAGE1, PAICS, PAIP1, PAIP2, PALD1, PALM3, PALS1, PALS2, PAM, PANX1, PAOX, PAPLN, PAPPA, PAQR8, PARD3, PARD6G, PARN, PARP1, PARP12,
PARP16, PARPBP, PASK, PAX2, PAX5, PAX6, PAX6-AS1, PAX7, PAXBP1, PAXX, PBLD, PC, PCBD1, PCBD2, PCBP1, PCBP1-AS1, PCCB, PCDH1, PCDH9, PCID2, PCLAF, PCMT1, PCNA-AS1, PCNT, PCNX1,
PCNX4, PCSK4, PCSK9, PDCD5, PDCL, PDE3B, PDE4A, PDE4DIP, PDE5A, PDE7A, PDE8A, PDF, PDGFA, PDGFB, PDGFRA, PDIA4, PDIK1L, PDK1, PDK3, PDK4, PDLIM3, PDLIM5, PDLIM7, PDP1, PDX1,
PDXK, PEBP1, PECR, PEDS1, PEDS1-UBE2V1, PEG10, PELI2, PELI3, PERM1, PEX11A, PEX3, PEX6, PFKFB1, PFKFB4, PFKP, PFN4, PGA3, PGAM5, PGAP1, PGAP2, PGBD2, PGD, PGM2, PGP, PGPEP1,
PGPEP1L, PGRMC1, PGRMC2, PHACTR2, PHC3, PHETA1, PHF1, PHF10, PHF13, PHF2, PHF20, PHF21B, PHF8, PHLDA1, PHLDA2, PHLDB1, PHOSPHO2, PHOSPHO2-KLHL23, PHTF1, PHYH, PI16, PI4K2B, PI4KA, PI4KB, PIAS1,
PICALM, PIERCE1, PIEZO1, PIF1, PIGA, PIGC, PIGF, PIGP, PIGQ, PIGT, PIGV, PIGY, PIGZ, PIK3CD, PIK3R2, PIK3R3, PIM1, PIM2, PIP4K2A, PIP4P2, PITPNC1, PITX1, PIWIL3, PIWIL4, PJVK,
PKD1L2, PKD2, PKD2L2, PKDCC, PKM, PKN1, PKNOX1, PKP1, PKP2, PKP3, PKP4, PLA2G12A, PLA2G1B, PLA2G4E, PLA2G5, PLAAT3, PLAC8, PLAC9, PLAGL1, PLCD3, PLCG1, PLCG2, PLD1, PLD6, PLEC,
PLEKHA1, PLEKHA3, PLEKHB1, PLEKHG3, PLEKHG7, PLEKHH1, PLEKHH2, PLEKHJ1, PLEKHN1, PLEKHO1, PLIN2, PLK3, PLK5, PLLP, PLOD1, PLPP1, PLS1, PLSCR4, PLXDC1, PLXDC2, PLXNA2, PLXNA3, PM20D2, PMS2, PMVK,
PNISR, PNOC, PNPLA7, POC1B, POC1B-GALNT4, PODN, PODXL2, POFUT4, POGK, POGLUT3, POLD1, POLE2, POLE3, POLE4, POLG, POLR1B, POLR1D, POLR1G, POLR2B, POLR2H, POLR2I, POLR2K, POLR2L, POLR3G, POLR3K,
POM121L4P, POMGNT2, POPDC1, POPDC1-AS1, POPDC3, POU2F1, POU2F2, POU3F1, POU3F2, POU4F1, POU6F2, PPA1, PPARD, PPARGC1B, PPAT, PPFIA1, PPFIBP1, PPFIBP2, PPIA, PPIF, PPIL2, PPIL6, PPM1E, PPM1F, PPM1G,
PPM1H, PPM1K, PPM1L, PPM1N, PPP1R13B, PPP1R13L, PPP1R14B, PPP1R14C, PPP1R14D, PPP1R1A, PPP1R2, PPP1R21, PPP1R27, PPP1R37, PPP1R3B, PPP1R3E, PPP1R3G, PPP1R42, PPP1R7, PPP1R9B, PPP2CA, PPP2R1B, PPP2R2C, PPP2R3C, PPP2R5A,
PPP2R5C, PPP3CB, PPP3CC, PPP4R1, PPP4R4, PPP5C, PPP6C, PPP6R1, PRAM1, PRAME, PRCP, PRDM12, PRDM14, PRDX6, PRELID2, PRELID3A, PREX1, PREX2, PRICKLE1, PRIM2, PRIMPOL, PRKAA1, PRKAR1A, PRKAR2B, PRKCE,
PRKCG, PRKD1, PRKDC, PRKRA, PRKX, PRMT2, PRMT2IP, PRMT7, PRNP, PROCR, PRORP, PROSER2, PRPF38B, PRPF40B, PRPH, PRPH2, PRPSAP1, PRR19, PRRC2C, PRRT2, PRRT3, PRRT4, PRSS23, PRSS3, PRSS35,
PRSS42P, PRTFDC1, PRTG, PRXL2A, PRXL2C, PSD4, PSMA1, PSMA5, PSMA8, PSMD7, PSMG1, PSMG4, PSPH, PSRC1, PTDSS1, PTDSS2, PTEN, PTENP1, PTER, PTGER2, PTGES3, PTGFRN, PTGIS, PTGS2, PTH2,
PTH2R, PTK2, PTMA, PTP4A2, PTPDC1, PTPN18, PTPN21, PTPN23, PTPN4, PTPRM, PTPRN, PTPRS, PTPRU, PTPRVP, PTS, PTTG1IP, PTTG2, PUM1, PUSL1, PXDC1, PXT1, PXYLP1, PYCARD, PYCR1, PYCR2,
QKI, QPCT, QSOX1, QTMAN, R3HCC1, RAB11FIP3, RAB14, RAB15, RAB21, RAB29, RAB2A, RAB30, RAB31, RAB32, RAB33B, RAB3A, RAB3IP, RAB42, RAB43, RAB4A, RAB5A, RAB6D, RAB9A, RABGAP1L, RABL6,
RAC3, RAD21L1, RAD50, RAD51AP2, RAD51C, RAD9B, RAET1L, RAF1, RALA, RALB, RALBP1, RAMP1, RAN, RANBP1, RANBP3, RANBP3L, RANBP9, RAP1A, RAP1B, RAP1GAP, RAP2A, RAPGEF4, RARB, RARS1, RASA2,
RASAL2, RASD2, RASGEF1A, RASGEF1B, RASGEF1C, RASIP1, RASL12, RASSF2, RASSF3, RASSF8, RAVER1, RAVER2, RBBP4, RBKS, RBL1, RBM12B, RBM12B-AS1, RBM14, RBM14-RBM4, RBM15, RBM25, RBM33, RBM38, RBM41, RBM43,
RBM45, RBM7, RBMS1, RBPJ, RBPMS2, RCC2, RCCD1, RCL1, RCOR1, RCOR2, RCSD1, RDH10, REEP6, REL, RELL1, RELN, REPS1, REPS2, REST, REV3L, REX1BD, RFC1, RFLNA, RFPL3S, RFTN1,
RFTN2, RFWD3, RFX2, RFX6, RFX8, RGCC, RGN, RGS10, RGS16, RGS22, RGS9, RHBDD1, RHBDL3, RHCG, RHEBL1, RHOC, RHOG, RHPN1, RHPN1-AS1, RICTOR, RIIAD1, RILPL1, RIMKLA, RIN3, RIOK2,
RIOK3, RIOX1, RIPOR1, RMC1, RMRP, RNASE13, RNASE4, RNASEH2A, RNASET2, RNF10, RNF103, RNF111, RNF125, RNF126, RNF130, RNF138P1, RNF141, RNF144A, RNF144B, RNF145, RNF149, RNF168, RNF170, RNF182, RNF183,
RNF187, RNF19A, RNF19B, RNF2, RNF208, RNF217-AS1, RNF24, RNF32, RNF32-DT, RNF34, RNF43, RNF44, RNF8, RNFT1, RNH1, RNU11, ROCK1, ROCK1P1, ROCK2, ROR2, RP1L1, RP9P, RPA2, RPAP2, RPIA,
RPL11, RPL15, RPL22, RPL26L1, RPL27A, RPL28, RPL36AL, RPL37, RPL38, RPL7, RPP25, RPRML, RPS20, RPS5, RPS6KA5, RPS8, RPSA, RPUSD1, RPUSD3, RRAGA, RRAGD, RREB1, RRM2, RRP8, RRS1,
RS1, RSBN1, RSPO1, RSPO2, RSRP1, RTF1, RTKN2, RTL10, RTL8B, RTN2, RTN4R, RTN4RL1, RTN4RL2, RUBCN, RUBCNL, RUNX1, RUSC1-AS1, RUSC2, RXRA, RYBP, S100A10, S100PBP, S1PR1, S1PR2, SAA3P,
SAA4, SAC3D1, SACM1L, SACS, SAE1, SAG, SAMD4A, SAMD5, SAMHD1, SANBR, SAP30L, SARS1, SAT1, SAT2, SBF2, SBK1, SBSPON, SCAF11, SCAF4, SCAI, SCAND2P, SCAP, SCARA3, SCARB2, SCARF2,
SCARNA2, SCGB2A1, SCMH1, SCML2, SCML4, SCN1B, SCN8A, SCP2, SCRN2, SCRT1, SCRT2, SDC1, SDC2, SDC4, SDCBP, SDE2, SDF2L1, SDF4, SEC11A, SEC16A, SEC22B, SEC22C, SEC61A2, SEC61B, SEH1L,
SELENOI, SELENOP, SELENOT, SEMA4C, SEMA6C, SEMG2, SENP8, SEPHS1, SEPHS2, SEPT5-GP1BB, SEPTIN11, SEPTIN3, SEPTIN5, SEPTIN6, SEPTIN8, SEPTIN9, SERAC1, SERF2-C15ORF63, SERINC5, SERPINB6, SERPINB9, SERPIND1, SERPINE2, SERPINH1, SERTAD2,
SERTAD3, SERTAD4, SERTAD4-AS1, SESN3, SESTD1, SETD1A, SETD2, SETD3, SETD5, SETD6, SETD7, SETD9, SF3A2, SFN, SFT2D2, SFT2D3, SFTPA2, SGCB, SGCE, SGIP1, SGK3, SGMS1, SGMS2, SGPL1, SGSM1,
SH2B2, SH2D7, SH3BGR, SH3BGRL2, SH3BGRL3, SH3BP2, SH3GLB1, SH3KBP1, SH3PXD2A, SH3RF1, SHB, SHC1, SHC2, SHC4, SHISAL2B, SHROOM3, SIAH2, SIDT1, SIGLEC6, SIK3, SIM1, SIN3A, SINHCAF, SIRPA, SIRT1,
SIRT5, SIX1, SIX5, SKA3, SKI, SKIC3, SKOR1, SKP2, SLAIN1, SLAIN2, SLBP, SLC10A3, SLC10A4, SLC12A2, SLC12A9, SLC15A3, SLC16A1, SLC16A10, SLC16A6, SLC17A7, SLC17A8, SLC18A2, SLC19A2, SLC1A4, SLC1A5,
SLC20A1, SLC22A23, SLC22A4, SLC22A5, SLC25A1, SLC25A10, SLC25A13, SLC25A17, SLC25A18, SLC25A23, SLC25A24, SLC25A25, SLC25A27, SLC25A29, SLC25A30, SLC25A33, SLC25A36, SLC25A38, SLC25A4, SLC25A45, SLC25A51, SLC25A52, SLC26A5, SLC27A2, SLC27A4,
SLC27A6, SLC28A1, SLC29A3, SLC2A1, SLC2A13, SLC2A2, SLC2A4RG, SLC2A8, SLC30A3, SLC30A4, SLC31A1, SLC31A2, SLC33A1, SLC33A2, SLC35A1, SLC35B4, SLC35D1, SLC35G1, SLC36A1, SLC37A3, SLC38A1, SLC38A2, SLC38A8, SLC39A1, SLC39A13,
SLC39A6, SLC39A8, SLC3A2, SLC43A1, SLC45A3, SLC46A3, SLC49A4, SLC4A1, SLC4A11, SLC52A2, SLC5A3, SLC5A6, SLC60A1, SLC66A1, SLC67A2, SLC6A19, SLC6A20, SLC6A4, SLC6A5, SLC6A6, SLC7A3, SLC7A4, SLC7A5, SLC7A5P2, SLC7A6OS,
SLC9A1, SLC9A2, SLC9A3-OT1, SLC9A5, SLC9B2, SLCO4A1, SLEAR, SLFN11, SLMAP, SLX9, SMAD1, SMAD2, SMAD3, SMAD5, SMAD7, SMAD9, SMAP1, SMAP2, SMARCA1, SMARCA5, SMARCC1, SMARCC2, SMARCD3, SMC3, SMC5,
SMCHD1, SMG7-AS1, SMIM10, SMIM10L2A, SMIM11, SMIM12, SMIM13, SMIM14, SMIM20, SMIM24, SMIM7, SMPD2, SMPDL3A, SMYD3, SNAI1, SNAI3, SNAP29, SNCAIP, SNHG1, SNHG12, SNHG7, SNORA11C, SNORA14B, SNORA16A, SNORA17A,
SNORA26, SNORA3A, SNORA44, SNORA50C, SNORA57, SNORA6, SNORA61, SNORA84, SNORD104, SNORD123, SNORD2, SNORD25, SNORD26, SNORD27, SNORD28, SNORD42A, SNORD46, SNORD4A, SNORD4B, SNORD54, SNORD55, SNORD60, SNORD74, SNRK, SNRNP25,
SNRNP48, SNRPC, SNRPD1, SNTB2, SNTG2, SNX1, SNX16, SNX24, SNX25, SNX30, SNX31, SNX33, SOAT1, SOBP, SOCS1, SOCS2, SOCS3, SOD2, SON, SOWAHB, SOWAHD, SOX12, SOX13, SOX21, SOX5,
SP3, SP5, SP9, SPAG1, SPATA33, SPATA7, SPATS2, SPATS2L, SPCS1, SPDYC, SPECC1, SPEN, SPEN-AS1, SPG11, SPG7, SPHK1, SPINK2, SPINT1, SPN, SPNS1, SPO11, SPOP, SPP1, SPR, SPRED1,
SPRED2, SPRTN, SPRY2, SPRY4, SPSB1, SRF, SRGAP1, SRGAP3, SRPK2, SRSF1, SRSF10, SRSF7, SRSF9, SRXN1, SS18, SSBP2, SSBP3, SSBP4, SSH1, SSNA1, SSPN, SSR4P1, ST3GAL1, ST3GAL5, ST3GAL6,
ST6GAL1, ST6GALNAC6, ST7, ST7-AS1, ST7-OT4, ST8SIA6, STAG1, STAM, STARD5, STARD9, STAT3, STAT4, STIM2, STING1, STIP1, STK10, STK11, STK17B, STK25, STK31, STK38, STK39, STOM, STON1, STON1-GTF2A1L,
STOX1, STPG1, STRIP2, STRN3, STT3B, STUB1, STUM, STX11, STX3, STX4, STXBP1, STXBP5, STXBP5L, SUCO, SUGP2, SUPT3H, SUSD4, SUSD6, SV2B, SWI5, SYCE2, SYCP1, SYCP2, SYCP2L, SYDE2,
SYNC, SYNE2, SYNJ2, SYPL2, SYT10, SYT2, SYTL1, SYTL2, SYTL3, TAB3, TADA1, TADA2B, TAF4B, TAF5L, TAF6, TAF6L, TAF7, TAGLN2, TAL1, TANC1, TAOK2, TARBP1, TAS2R42, TAS2R9, TASOR,
TASOR2, TAT, TATDN2, TATDN3, TBATA, TBC1D1, TBC1D12, TBC1D13, TBC1D15, TBC1D16, TBC1D19, TBC1D24, TBC1D4, TBC1D5, TBCB, TBCC, TBCD, TBK1, TBR1, TBX1, TBX15, TBX19, TBX3, TBX5, TBXAS1,
TCAF1, TCAIM, TCEAL1, TCEAL4, TCEAL7, TCEAL8, TCF12, TCF25, TCFL5, TCHP, TCP10L, TCP11L1, TDRD7, TDRKH, TEAD3, TEAD4, TEC, TEDC1, TEDC2, TEKT1, TEKT3, TEN1, TEN1-CDK3, TENT5A, TENT5B,
TENT5C, TES, TESC, TESK2, TET1, TEX14, TEX30, TEX56P, TEX9, TFAMP1, TFAP4, TFB2M, TFPI2, TGFA, TGFB1, TGFBR1, TGIF2, TGIF2-RAB5IF, THAP5, THAP7, THAP7-AS1, THAP9, THBS4, THEM6, THNSL1,
THOC1, THOC2, TIGAR, TIGD2, TIGD3, TIGD7, TIMELESS, TINF2, TKFC, TLCD4-RWDD3, TLCD5, TLE3, TLE4, TLL2, TLNRD1, TLR5, TM2D2, TM2D3, TM4SF19, TM4SF19-DYNLT2B, TM6SF1, TM7SF2, TM7SF3, TM9SF1, TMBIM6,
TMCC2, TMCO6, TMED1, TMED3, TMED4, TMED5, TMEFF1, TMEFF2, TMEM106B, TMEM106C, TMEM109, TMEM116, TMEM117, TMEM121B, TMEM123, TMEM128, TMEM131L, TMEM138, TMEM141, TMEM154, TMEM160, TMEM165, TMEM167B, TMEM168, TMEM169,
TMEM170B, TMEM171, TMEM176A, TMEM178A, TMEM181, TMEM185B, TMEM187, TMEM191A, TMEM200B, TMEM202, TMEM209, TMEM219, TMEM229B, TMEM231, TMEM233, TMEM238, TMEM242, TMEM243, TMEM25, TMEM250, TMEM255B, TMEM259, TMEM263, TMEM266, TMEM268,
TMEM273, TMEM38A, TMEM38B, TMEM43, TMEM45A, TMEM50B, TMEM51, TMEM51-AS1, TMEM52, TMEM52B, TMEM59L, TMEM62, TMEM63A, TMEM64, TMEM65, TMEM72-AS1, TMEM74B, TMEM87B, TMIE, TMLHE, TMOD1, TMOD2, TMPO, TMPPE, TMSB10,
TMSB15B, TMSB4X, TMUB1, TMX4, TNFAIP3, TNFAIP6, TNFRSF10A, TNFRSF10A-DT, TNFRSF10B, TNFRSF10D, TNFRSF11A, TNFRSF1A, TNFRSF1B, TNFRSF21, TNFRSF8, TNFSF9, TNIK, TNK2, TNNI3, TNPO2, TNRC18, TOB1, TOB2, TOM1L1, TOMM20,
TOP3B, TOR4A, TP53INP1, TPD52, TPGS2, TPH2, TPK1, TPM1, TPP1, TPRG1L, TPRXL, TPST1, TPTEP1, TRA2B, TRABD2A, TRAF3IP2-AS1, TRAF4, TRAF7, TRAM2, TRAPPC10, TRAPPC12, TRAPPC3L, TRDMT1, TRERF1, TRIB1,
TRIM11, TRIM2, TRIM24, TRIM25, TRIM32, TRIM33, TRIM36, TRIM37, TRIM44, TRIM45, TRIM52, TRIM59, TRIM68, TRIM7, TRIM8, TRIO, TRIP10, TRIP11, TRIP13, TRMO, TRMT11, TRMT2A, TRPC1, TRPC3, TRPC4AP,
TRPM6, TRPM7, TRUB2, TSC1, TSC2, TSEN54, TSHZ3, TSKU, TSLIG1, TSLIG3A, TSLIG3C, TSNARE1, TSPAN12, TSPAN13, TSPAN32, TSPAN33, TSPAN4, TSPAN5, TSPAN9, TSSK2, TSTD2, TTC21A, TTC21B, TTC23L, TTC3,
TTC33, TTC36, TTC9, TTC9C, TTLL11, TTLL6, TTLL7, TTLL9, TTYH2, TUBA1A, TUBB2A, TUBB3, TUBB4B, TUBB6, TUBBP5, TUBGCP3, TUBGCP4, TUFT1, TUG1, TWSG1, TXLNA, TXN, TXNDC11, TXNDC16, TXNDC5,
TXNDC9, TXNL4A, TXNRD2, TYRO3, U2AF1, U2AF2, UAP1L1, UBASH3A, UBASH3B, UBE2D2, UBE2D3, UBE2D4, UBE2E1, UBE2G2, UBE2H, UBE2L6, UBE2Q1, UBE2Q2, UBE2S, UBE4A, UBL3, UBL7, UBLCP1, UBN2, UBP1,
UBQLN2, UBR2, UBR4, UBTD1, UBTD2, UBTF, UBXN1, UBXN10, UBXN4, UCK2, UCP1, UCP2, UFD1, UGP2, UGT1A10, UIMC1, ULBP2, ULK4, UMODL1, UNC119B, UNC45A, UNC5B, UNK, UPF3A, UPP1,
UQCC2, UQCC3, UQCR11, UQCRC2, UQCRQ, URB2, URGCP, UROD, USH1G, USP11, USP12, USP14, USP18, USP2, USP3, USP36, USP37, USP43, USP47, USP53, USP9X, UST, UTP11, UTP18, UVSSA,
VAMP1, VAMP4, VASH1, VASH2, VAV1, VCAN, VDAC2, VDR, VEGFA, VEZF1, VGLL4, VIM, VKORC1, VMO1, VNN2, VPREB1, VPS11, VPS13B, VPS13C, VPS26A, VPS26C, VPS29, VPS35, VPS8, VPS9D1,
VRK2, VRK3, VRTN, VSIG10L, VSNL1, VSTM4, VWA3B, VWA8, VXN, WASF1, WASF3, WASHC4, WBP4, WDCP, WDR31, WDR36, WDR41, WDR54, WDR6, WDR74, WDR76, WDR93, WEE1, WFDC12, WHAMM,
WHRN, WIPF1, WNT10B, WNT11, WNT3, WNT4, WNT8B, WNT9A, WNT9B, WT1, WT1-AS, WTAP, WWC2, WWC2-AS2, XG, XGY2, XK, XKR9, XPO1, XRCC2, XXYLT1, XYLB, XYLT1, YAF2, YARS1,
YBEY, YBX1, YDJC, YES1, YPEL2, YPEL4, YPEL5, YRDC, YTHDF1, YTHDF3, YWHAZ, ZBED5, ZBTB1, ZBTB10, ZBTB14, ZBTB16, ZBTB18, ZBTB21, ZBTB25, ZBTB33, ZBTB35, ZBTB37, ZBTB40, ZBTB45, ZBTB48,
ZBTB5, ZBTB7A, ZBTB8A, ZBTB8B, ZC3H12A, ZC3H12C, ZC3H6, ZC3H8, ZC3HAV1, ZCCHC14, ZCCHC2, ZCCHC24, ZCCHC3, ZCCHC7, ZCWPW1, ZDBF2, ZDHHC1, ZDHHC11, ZDHHC14, ZDHHC2, ZDHHC20, ZDHHC21, ZDHHC23, ZDHHC8, ZDHHC9,
ZEB2, ZEB2-AS1, ZFHX3, ZFHX4, ZFP36L2, ZFP62, ZFP64, ZFPM2, ZFTA, ZFTRAF1, ZFYVE28, ZFYVE9, ZMAT3, ZMIZ1, ZMYND11, ZMYND19, ZMYND8, ZNF204P, ZNF212, ZNF219, ZNF22, ZNF22-AS1, ZNF239, ZNF250, ZNF252P,
ZNF252P-AS1, ZNF260, ZNF263, ZNF275, ZNF276, ZNF280A, ZNF280B, ZNF280D, ZNF281, ZNF292, ZNF295-AS1, ZNF296, ZNF30, ZNF32, ZNF33A, ZNF35, ZNF362, ZNF367, ZNF37BP, ZNF395, ZNF397, ZNF398, ZNF41, ZNF425, ZNF436,
ZNF436-AS1, ZNF438, ZNF467, ZNF473, ZNF485, ZNF487, ZNF488, ZNF496, ZNF497, ZNF503, ZNF503-AS1, ZNF503-AS2, ZNF512, ZNF521, ZNF524, ZNF526, ZNF536, ZNF546, ZNF551, ZNF580, ZNF589, ZNF595, ZNF598, ZNF608, ZNF616,
ZNF618, ZNF628, ZNF639, ZNF644, ZNF646, ZNF653, ZNF668, ZNF670, ZNF670-ZNF695, ZNF681, ZNF692, ZNF696, ZNF697, ZNF7, ZNF703, ZNF709, ZNF718, ZNF74, ZNF740, ZNF747, ZNF75A, ZNF76, ZNF768, ZNF775, ZNF777,
ZNF778, ZNF780A, ZNF783, ZNF785, ZNF786, ZNF799, ZNF800, ZNF827, ZNF83, ZNF837, ZNF84, ZNRF1, ZP3, ZSCAN12, ZSCAN2, ZSCAN29, ZSWIM6, ZYG11A, ZYX

Link: http://www.ncbi.nlm.nih.gov/gene/6045
